# carbohydrate derivative metabolic process

Organism: Homo sapiens
Source: miEAA, miRPathDB GO Biological process mature

microRNAs (11):
hsa-miR-199a-3p, hsa-miR-125a-5p, hsa-miR-125b-5p, hsa-miR-422a, hsa-miR-26a-5p, hsa-miR-200a-3p, hsa-miR-34a-3p, hsa-miR-324-5p, hsa-miR-34a-5p, hsa-miR-3177-3p, hsa-miR-19a-3p
